# RITA

Organism: Homo sapiens
Source: Probes & Drugs

Targets (8):
- HPGD (15-hydroxyprostaglandin dehydrogenase): biochemical pActivity 4.55
- ALDH1A1 (aldehyde dehydrogenase 1 family member A1): biochemical pActivity 4.5
- RORC (RAR related orphan receptor C): biochemical pActivity 6.0
- MAPT (microtubule associated protein tau): biochemical pActivity 4.8
- HDAC6 (histone deacetylase 6): biochemical pActivity 6.25
- MEN1 (menin 1): biochemical pActivity 4.55
- KMT2A (lysine methyltransferase 2A): biochemical pActivity 4.55
- GLA (galactosidase alpha): biochemical pActivity 4.5
